Organism: Danio rerio
Source: Gene Ontology annotations
Aspect: biological process
Evidence codes: IBA biological aspect of ancestor; ISS sequence or structural similarity

Genes annotated directly (2):
- apoc1 (apolipoprotein C1): involved in, IBA
- apoeb (apolipoprotein Eb): involved in, ISS

GO term: very-low-density lipoprotein particle clearance
The process in which a very-low-density lipoprotein particle is removed from the blood via receptor-mediated endocytosis and its constituent parts degraded.
Identifier: GO:0034447
Synonyms: VLDL clearance
Parent terms: is a plasma lipoprotein particle clearance
